Gene list: intraventricular
Species: Homo sapiens
Database: Harmonizome dataset GeneRIF Biological Term Annotations
Set type: biological term
Association: gene-biological term associations from literature-supported statements describing functions of genes
Measurement: association by literature curation

Genes (18):
AVP CCL18 COL4A1 COL4A2 CRH CSPG4 EPO IL6 INHBA LEP MMP2 MMP9 NPPA NPPB PLAT TIMP1 TIMP2 VEGFA
